Organism: Homo sapiens
Source: Harmonizome dataset GO Biological Process Annotations
Set type: biological process
Association: gene-biological process associations from curated gene annotations
Measurement: association by literature curation

Genes (9):
- UBB (ubiquitin B)
- LRPPRC (leucine rich pentatricopeptide repeat containing)
- RHOT1 (ras homolog family member T1)
- KIF1B (kinesin family member 1B)
- MAP1S (microtubule associated protein 1S)
- MAPT (microtubule associated protein tau)
- UXT (ubiquitously expressed prefoldin like chaperone)
- MAP1B (microtubule associated protein 1B)
- RHOT2 (ras homolog family member T2)

Gene list: mitochondrion transport along microtubule
The directed movement of a mitochondrion along a microtubule, mediated by motor proteins. (Gene Ontology, GO_0047497)
Link: http://amigo.geneontology.org/amigo/term/GO:0047497
